Organism: Homo sapiens
Source: Enrichr library Virus-Host PPI P-HIPSTer 2020
Set type: human proteins that interact, or are predicted to interact, with a virus or viral protein
Resource: http://phipster.org/

Genes (26):
APP, BRCA1, C4BPA, CD46, CD55, CFHR4, CSMD3, CSNK2A1, ELAVL1, FN1, GRB2, ITGA4, NPM1, SELE, SELP, SFN, SRC, STAT1, STAT3, SVEP1, YWHAB, YWHAE, YWHAG, YWHAH, YWHAQ,
YWHAZ

Set: Human rhinovirus A66 1B
